GO term: lithium ion binding
Species: Homo sapiens
Database: Gene Ontology annotations
Description: Binding to a lithium ion (Li+).
Identifier: GO:0031403
Synonyms: Li+ ion binding
Parent terms: is a alkali metal ion binding
Aspect: molecular function
Evidence codes: IDA direct assay

Genes annotated directly (2):
- IMPA1 (inositol monophosphatase 1): enables, IDA PMID:9462881
- PDXK (pyridoxal kinase): enables, IDA PMID:9252787

Complexes and other annotated entities (3):
- Amiloride-sensitive sodium channel complex, alpha-beta-gamma: enables, IDA PMID:16423824
- Amiloride-sensitive sodium channel complex, delta-alpha-beta-gamma: enables, IDA PMID:16423824
- Amiloride-sensitive sodium channel complex, delta-beta-gamma: enables, IDA PMID:16423824
